# Pdc, Thymus

Organism: Homo sapiens
Source: singleCellBase
Tissue: Thymus

Markers, PMID 32079746 (20):
- RNASE6 (ribonuclease A family member 6)
- C12orf75 (chromosome 12 open reading frame 75)
- TCF4 (transcription factor 4)
- JCHAIN (joining chain of multimeric IgA and IgM)
- PLD4 (phospholipase D family member 4)
- ALOX5AP (arachidonate 5-lipoxygenase activating protein)
- PLAC8 (placenta associated 8)
- GPR183 (G protein-coupled receptor 183)
- IL3RA (interleukin 3 receptor subunit alpha)
- TPM2 (tropomyosin 2)
- FCER1G (Fc epsilon receptor Ig)
- SERPINF1 (serpin family F member 1)
- IRF7 (interferon regulatory factor 7)
- SCT (secretin)
- IRF8 (interferon regulatory factor 8)
- GZMB (granzyme B)
- UGCG (UDP-glucose ceramide glucosyltransferase)
- LILRA4 (leukocyte immunoglobulin like receptor A4)
- CCDC50 (coiled-coil domain containing 50)
- LILRB4 (leukocyte immunoglobulin like receptor B4)

Papers: A cell atlas of Human thymic development defines T cell repertoire formation
